GO term: medium-chain fatty acid-CoA ligase activity
Species: Caenorhabditis elegans
Database: Gene Ontology annotations
Description: Catalysis of the reaction: a medium-chain fatty acid + ATP + CoA = a medium-chain fatty acyl-CoA + AMP + diphosphate. A medium-chain fatty acid has an aliphatic tail containing 6 to 12 carbons.
Identifier: GO:0031956
Synonyms: medium-chain fatty-acid-CoA ligase activity; medium-chain-fatty-acid-CoA ligase activity
Parent terms: is a fatty acid-CoA ligase activity
Aspect: molecular function
Evidence codes: IBA biological aspect of ancestor; IDA direct assay; IEA electronic annotation

Genes annotated directly (6):
- acs-1 (Medium-chain acyl-CoA ligase ACSF2, mitochondrial): enables, IEA; IBA
- acs-11 (fatty Acid CoA Synthetase family): enables, IBA
- acs-16 (AMP-dependent synthetase/ligase domain-containing protein): enables, IBA
- acs-2 (Medium-chain acyl-CoA ligase ACSF2, mitochondrial): enables, IEA; IBA
- acs-21 (fatty Acid CoA Synthetase family): enables, IBA
- acs-7 (Acyl-CoA synthetase 7): enables, IDA PMID:29863473; IEA
